IRS1
Homo sapiens, miEAA, NPInter mature

microRNAs (40):
- hsa-miR-1200
- hsa-miR-126-3p
- hsa-miR-1261
- hsa-miR-1298-5p
- hsa-miR-142-3p
- hsa-miR-15b-3p
- hsa-miR-181a-3p
- hsa-miR-181b-5p
- hsa-miR-181c-3p
- hsa-miR-181d-5p
- hsa-miR-203a-3p
- hsa-miR-224-3p
- hsa-miR-30a-3p
- hsa-miR-30b-3p
- hsa-miR-30c-1-3p
- hsa-miR-30d-3p
- hsa-miR-30e-3p
- hsa-miR-3115
- hsa-miR-3134
- hsa-miR-4259
- hsa-miR-4262
- hsa-miR-487b-3p
- hsa-miR-495-3p
- hsa-miR-513a-3p
- hsa-miR-518a-3p
- hsa-miR-527
- hsa-miR-543
- hsa-miR-544b
- hsa-miR-548a-5p
- hsa-miR-548b-3p
- hsa-miR-548c-3p
- hsa-miR-548d-3p
- hsa-miR-548h-5p
- hsa-miR-548i
- hsa-miR-548j-5p
- hsa-miR-548w
- hsa-miR-559
- hsa-miR-5688
- hsa-miR-571
- hsa-miR-579-3p
